Set: abnormal embryonic cloaca morphology
Species: Mus musculus (genes given as human orthologs)
Database: Harmonizome dataset MPO Gene-Phenotype Associations
Description: any structural anomaly of the endoderm-lined chamber that develops as pouch-like dilation of the caudal end of the hindgut and receives the allantois ventrally and two mesonephric ducts laterally; caudally it ends blindly at the cloacal membrane formed by the union of proctodeal (anal pit) ectoderm and cloacal endoderm, with no intervening mesoderm (Mammalian Phenotype Ontology, MP_0010115)
Link: http://www.informatics.jax.org/searches/Phat.cgi?id=MP:0010115
Set type: phenotype
Association: gene-phenotype associations from phenotyping studies of knockout mice
Measurement: association by various assays depending on phenotype

Genes (7):
CYP26A1, DACT1, EFNB2, FGF10, NOG, TP63, WDPCP
